HP_DYSGENESIS_OF_THE_CEREBELLAR_VERMIS
Homo sapiens, MSigDB 2026.2.Hs, Human Phenotype Ontology

Dysgenesis of the cerebellar vermis. Defective development of the vermis of cerebellum. [https://orcid.org/0000-0002-0736-9199]

Exact source: HP:0002195

Members (8):
KIAA0753 RAC1 KIAA0586 INPP5E ODC1 TBC1D32 TMEM216 CSPP1
